# distal arthrogryposis type 5D

Organism: Homo sapiens
Source: GenCC gene-disease validity submissions

Genes (1):
- ECEL1 (endothelin converting enzyme like 1): strong (autosomal recessive, Ambry Genetics); strong (autosomal recessive, Labcorp Genetics (formerly Invitae)) PMID:10400672 PMID:20484637; supportive (autosomal recessive, Orphanet) PMID:23261301; definitive (autosomal recessive, G2P) PMID:23261301; 1 more

Identifier: MONDO:0014028
